# pigment metabolic process

Organism: Mus musculus
Source: Gene Ontology annotations
Aspect: biological process
Evidence codes: IMP mutant phenotype

The chemical reactions and pathways involving pigment, any general or particular coloring matter in living organisms, e.g. melanin.

Genes annotated directly (3):
- Abcc2 (ATP-binding cassette, sub-family C member 2): acts upstream of or within, IMP (occurs in serum) PMID:16421286; IMP (occurs in urine) PMID:16421286
- Slco1b2 (solute carrier organic anion transporter family, member 1b2): acts upstream of or within, IMP PMID:18296417; IMP PMID:18413659
- Blvra (biliverdin reductase A): acts upstream of or within, IMP (occurs in plasma) PMID:29195835; IMP (occurs in liver) PMID:34610553; IMP (occurs in plasma) PMID:34610553

Further genes annotated to more specific terms (59):
a, Abcb10, Abcb6, Abcg2, Alad, Alas1, Alas2, Atp5if1, Bcl2, Bdh2, Blvrb, Cited1, Cox10, Cox15, Cpox, Cyb5r4, Cyp2a5, Dct, Fech, Flvcr1, Fxn, Grk3, Hebp1, Hemgn, Hmbs,
Hmox1, Hmox2, Hnf1a, Hpx, Lct, Mc1r, Mfsd12, Myo5a, Oca2, Pgrmc1, Pmel, Ppox, Rpe65, Slc11a2, Slc45a2, Slc48a1, Slco1a6, Snx3, Sox2, Tbx2, Tmem14c, Trpc1, Tyr, Tyrp1, Ugt1a1,
Ugt1a2, Ugt1a6a, Ugt1a6b, Ugt1a7c, Ugt1a8, Ugt1a9, Urod, Uros, Vhl

Identifier: GO:0042440
Synonyms: pigment metabolism
Parent terms: is a metabolic process
Child terms with annotated genes: melanin metabolic process (13); heme metabolic process (36); pigment metabolic process involved in pigmentation (3); pigment biosynthetic process (35); pigment catabolic process (6); flavone metabolic process (8)
